Therapeutic Target Database, successful target

Drugs by highest clinical status
Approved: Teprotumumab (antagonist); Mecasermin (inhibitor); Somatomedin-1 (modulator)
Phase 3: OSI-906 (inhibitor)
Phase 2/3: Rinfabate (modulator)
Phase 2: AMG 479 (inhibitor); VPI-2690B (antagonist); AXL-1717 (inhibitor); R1507 (inhibitor); Cixutumumab (modulator); TT-100 (inhibitor); MM-141 (modulator)
Phase 1: Cyclolignan picropodophyllin (inhibitor); RG-7010 (modulator); HF-0299 (modulator); BIIB 022 (antagonist); FPI-1434; AEW-541 (inhibitor); SAR446159
Discontinued in Phase 2: AVE-1642
Discontinued in Phase 1/2: KW-2450 (modulator)
Discontinued in Phase 1: Figitumumab (inhibitor)
Preclinical: BMS-695735 (inhibitor); EGFR/IGFR tandem adnectin (inhibitor)
Investigative: NVP-ADW742 (inhibitor); JB-1 (inhibitor); 4-((naphthalen-2-ylamino)methyl)benzene-1,2-diol (inhibitor); 4-((1H-indazol-6-ylamino)methyl)benzene-1,2-diol (inhibitor); AMP-PNP (inhibitor); BMS-536924 (inhibitor); Fucose (inhibitor); Alpha-D-Mannose (inhibitor)

Function: Binds IGF1 with high affinity and IGF2 and insulin (INS) with a lower affinity. The activated IGF1R is involved in cell growth and survival control. IGF1R is crucial for tumor transformation and survival of malignant cell. Ligand binding activates the receptor kinase, leading to receptor autophosphorylation, and tyrosines phosphorylation of multiple substrates, that function as signaling adapter proteins including, the insulin-receptor substrates (IRS1/2), Shc and 14-3-3 proteins. Phosphorylation of IRSs proteins lead to the activation of two main signaling pathways: the PI3K-AKT/PKB pathway and the Ras-MAPK pathway. The result of activating the MAPK pathway is increased cellular proliferation, whereas activating the PI3K pathway inhibits apoptosis and stimulates protein synthesis. Phosphorylated IRS1 can activate the 85 kDa regulatory subunit of PI3K (PIK3R1), leading to activation of several downstream substrates, including protein AKT/PKB. AKT phosphorylation, in turn, enhances protein synthesis through mTOR activation and triggers the antiapoptotic effects of IGFIR through phosphorylation and inactivation of BAD. In parallel to PI3K-driven signaling, recruitment of Grb2/SOS by phosphorylated IRS1 or Shc leads to recruitment of Ras and activation of the ras-MAPK pathway. In addition to these two main signaling pathways IGF1R signals also through the Janus kinase/signal transducer and activator of transcription pathway (JAK/STAT). Phosphorylation of JAK proteins can lead to phosphorylation/activation of signal transducers and activators of transcription (STAT) proteins. In particular activation of STAT3, may be essential for the transforming activity of IGF1R. The JAK/STAT pathway activates gene transcription and may be responsible for the transforming activity. JNK kinases can also be activated by the IGF1R. IGF1 exerts inhibiting activities on JNK activation via phosphorylation and inhibition of MAP3K5/ASK1, which is able to directly associate with the IGF1R. Receptor tyrosine kinase which mediates actions of insulin-like growth factor 1 (IGF1).
EC number: EC 2.7.10.1
Class: Kinase
Synonyms: Type 1 insulin-like growth factor receptor; Insulin-like growth factor 1 receptor; IGF-IR; IGF-I receptor; IGF-1R; IGF-1 receptor; CD221 antigen; CD221
Gene: IGF1R
Target: Insulin-like growth factor I receptor (IGF1R)
